Organism: Aspergillus nidulans FGSC A4
Source: Gene Ontology annotations
Aspect: molecular function
Further genes annotated only to more specific terms: 819
Evidence codes: IBA biological aspect of ancestor; IEA electronic annotation

Genes annotated directly (2):
- ANIA_08142 (prenyltransferase spyF): enables, IBA
- ANIA_10157 (PIG-Y family protein): enables, IBA

Genes annotated directly: enables, IEA (210):
afoE, afoG, ANIA_00034, ANIA_00144, ANIA_00368, ANIA_00376, ANIA_00523, ANIA_00576, ANIA_00626, ANIA_00687, ANIA_00699, ANIA_00717, ANIA_00743, ANIA_00969, ANIA_00988, ANIA_01097, ANIA_01176, ANIA_01328, ANIA_01360, ANIA_01404, ANIA_01485, ANIA_01621, ANIA_01665, ANIA_01867, ANIA_01911,
ANIA_01981, ANIA_02032, ANIA_02035, ANIA_02102, ANIA_02265, ANIA_02269, ANIA_02294, ANIA_02363, ANIA_02373, ANIA_02479, ANIA_02581, ANIA_02616, ANIA_02661, ANIA_02670, ANIA_02711, ANIA_02714, ANIA_02724, ANIA_02745, ANIA_02766, ANIA_02796, ANIA_02870, ANIA_02927, ANIA_02943, ANIA_03001, ANIA_03065,
ANIA_03102, ANIA_03110, ANIA_03129, ANIA_03162, ANIA_03214, ANIA_03230, ANIA_03273, ANIA_03344, ANIA_03378, ANIA_03386, ANIA_03450, ANIA_03612, ANIA_03753, ANIA_03825, ANIA_03879, ANIA_03946, ANIA_04009, ANIA_04113, ANIA_04189, ANIA_04279, ANIA_04294, ANIA_04447, ANIA_04483, ANIA_04536, ANIA_04563,
ANIA_04709, ANIA_04717, ANIA_04818, ANIA_04935, ANIA_04936, ANIA_04980, ANIA_04993, ANIA_05053, ANIA_05211, ANIA_05254, ANIA_05420, ANIA_05470, ANIA_05494, ANIA_05529, ANIA_05646, ANIA_05666, ANIA_05698, ANIA_05711, ANIA_05728, ANIA_05757, ANIA_05759, ANIA_05815, ANIA_05822, ANIA_05866, ANIA_05878,
ANIA_05973, ANIA_06044, ANIA_06141, ANIA_06207, ANIA_06339, ANIA_06347, ANIA_06367, ANIA_06431, ANIA_06448, ANIA_06508, ANIA_06758, ANIA_06768, ANIA_06791, ANIA_06820, ANIA_07071, ANIA_07104, ANIA_07171, ANIA_07185, ANIA_07321, ANIA_07374, ANIA_07537, ANIA_07563, ANIA_07572, ANIA_07678, ANIA_07695,
ANIA_07737, ANIA_07838, ANIA_07845, ANIA_07855, ANIA_07873, ANIA_07903, ANIA_07944, ANIA_07945, ANIA_07986, ANIA_08005, ANIA_08190, ANIA_08261, ANIA_08373, ANIA_08539, ANIA_08576, ANIA_08604, ANIA_08648, ANIA_08751, ANIA_08827, ANIA_08830, ANIA_08836, ANIA_08910, ANIA_09005, ANIA_09048, ANIA_09204,
ANIA_09408, ANIA_09493, ANIA_10019, ANIA_10188, ANIA_10193, ANIA_10234, ANIA_10238, ANIA_10325, ANIA_10430, ANIA_10515, ANIA_10567, ANIA_10649, ANIA_10718, ANIA_10791, ANIA_10800, ANIA_11040, ANIA_11043, ANIA_11152, ANIA_11191, apdA, aptA, argEF, atrA, ausA, bck1,
cpcC, easB, fma-PKS, fphA, gcnE, gup1, hemA, imeB, ireA, kat1, kfsA, kin1, kin28, mcd4, mdpG, mpg1, mpkB, nikA, orsA, pbsA, pkaA, pkcA, pkhB, pkiC, plkA,
ramB, schA, sdgA, sskB, stcA, stcK, ste7, stt4, tor, wA

GO term: transferase activity
Catalysis of the transfer of a group, e.g. a methyl group, glycosyl group, acyl group, phosphorus-containing, or other groups, from one compound (generally regarded as the donor) to another compound (generally regarded as the acceptor). Transferase is the systematic name for any enzyme of EC class 2.
Identifier: GO:0016740
Parent terms: is a catalytic activity
Child terms with annotated genes: transferase activity, transferring one-carbon groups (158); transketolase or transaldolase activity (11); acyltransferase activity (309); glycosyltransferase activity (112); transferase activity, transferring alkyl or aryl (other than methyl) groups (74); transferase activity, transferring nitrogenous groups (29); transferase activity, transferring phosphorus-containing groups (324); transferase activity, transferring sulphur-containing groups (20); glucanosyltransferase activity (5); molybdopterin molybdotransferase activity (2); microtubule plus end polymerase activity (1); tRNA 5-taurinomethyluridine synthase activity (1)
